Transcription factor: YBX3 (Y-box binding protein 3)
Species: Homo sapiens
Database: ChEA3 tissue library, liver
Content: genes co-expressed with the factor in samples of this tissue

Co-expressed genes (300):
RNF145, MTHFD1L, RCC2, SH3PXD2B, ELF4, PHF19, YEATS2, QSOX2, KHDRBS1, DENND5A, CDR2L, GPR173, ADAM17, CHD3, ABL1, SLC6A6, DDX50, POLR3D, METRNL, SLC9A5, PPME1, HDAC7, CACNB3, HMGXB3, RECQL,
TP53BP1, NIBAN2, YKT6, SPATS2, TSR1, NUP188, ICAM5, ANKRD13B, TLCD3A, MPP2, SLC7A1, EFTUD2, PLCB3, TMEM165, SLC16A3, C22orf23, CSNK1E, PFKM, FCHSD1, CAMSAP1, TRIP10, PTPN1, KIAA0753, TEAD4, CBX1,
HOMER3, ANKLE2, MINAR1, SINHCAF, DHX40, TMEM43, TPD52L2, SPINDOC, SLC1A5, SENP3, COLGALT1, CACNB1, TULP3, CDCA4, LRP8, CIZ1, TCERG1, PRDM4, PABPC4, ESYT2, HSPG2, NBL1, A4GALT, RABL6, STC2,
ATP1B3, CDKN2B, MMS19, PXN, NCS1, YBX1, RTL6, KIRREL1, OXSR1, NOP2, ADCY3, DNAJC18, SWAP70, CCT4, HOXC6, CTBP2, FHOD1, KCTD10, FLNA, ABCF2, OSMR, MEIS3, FOXC1, RCOR1, HSP90AB1,
RP11-382A20.3, UBE2O, STIP1, KDM1A, STXBP1, CFAP96, RAB11FIP5, UBE2Z, MTA2, MXRA7, RBMS2, AMPD3, HNRNPAB, PDLIM7, NUP93, GATA2, MAP7D1, EEF1A1, SLC38A1, OXCT1, TWNK, SLC71A2, GNB3, DBN1, ARHGEF10,
DLG4, PPRC1, IFNE, E2F3, GTF3C4, PPP1R18, PHKA1, EIF3B, PRPF8, NYAP1, SHISAL1, IMPDH1, LMNB2, PSMC3IP, YWHAQ, PLEKHG5, PDGFRB, CBX2, POLR3A, POFUT4, NLGN2, RPSA, HRH1, CDK5R2, PTPDC1,
GPR156, XPO6, EEF1G, SART3, ILF3, ARFGAP1, NRIP3, CHRNA9, DYNC1H1, KPNB1, TBC1D22B, PAM, CCT6A, BBS7, CHPF2, TRIM28, TPM4, TMEM132A, GFPT2, CDYL, CCAR2, KIF7, STK24, MORF4L1, YWHAG,
BICD2, HOXC5, NSMAF, GNAS, PSAP, RIMKLB, DDX47, LUZP1, MAPRE1, FKBP10, LRFN4, DLX3, EIF4A3, MTHFD2, RP1-290F12.3, GRIN2D, WDR47, TRPC1, SNAI1, PHF13, ZSWIM4, ARAP3, CDK16, HNRNPA0, MEIS3P1,
MRC2, TCOF1, SYDE1, FOSL2, PSMD2, ZMYND19, PGS1, NMNAT2, SH3GL1, HK2, RP11-155G14.5, PIEZO1, NOLC1, HK1, PKM, RPSAP52, GNL2, SLC9A1, ACTN1, MACROH2A1, LSM11, PDLIM4, ASAP2, AFAP1, ADAMTS7,
BHLHE41, EMP1, EIF4H, JMJD6, RPL6, GNL1, ABCC1, CFAP119, CCT7, GTF2F1, SLC41A1, LDLRAD3, ITGA5, ZNF827, TRIO, DTX3, LIMK1, FXR1, PPP4R1L, LDHB, UBE2I, BICD1, SPACDR, SPOCK1, SLC6A9,
FBLIM1, RRP12, MYO10, KDM3A, CTNNA1, KSR1, PTBP1, RASSF8, RRP1B, BRPF1, CLSTN1, EPN2, NETO2, DBIL5P, MYOF, AP2B1, NUCLEOLIN, DNM1L, PLCD3, TBKBP1, CTDNEP1, SF3A3, DDX23, CHST10, TNPO1,
FKBP14, MICALL1, GCN1, CDC6, GTF3C5, TOR4A, MB21D2, PRMT1, MAML1, XXYLT1, HDAC2, DENND3, CAMSAP2, CHD8, NCAPD2, NONO, ADM, GTPBP4, PRKCI, CNTROB, SLC4A7, MARVELD1, RAB23, QRFP, DHX37
